# spermatogenic failure 56

Organism: Rattus norvegicus
Source: Alliance of Genome Resources disease annotations
Evidence codes: IEA electronic annotation

A spermatogenic failure characterized by male infertility due to multiple morphologic abnormalities of the flagella with severely reduced sperm motility that has material basis in homozygous or compound heterozygous mutation in the DNAH10 gene on chromosome 12q24.31.

Associated genes (1):
- Dnah10 (dynein, axonemal, heavy chain 10): implicated via orthology, IEA based on DNAH10 (Hsa)

Identifier: DOID:0112336
Synonyms: DNAH10-RELATED CONDITION; SPGF56
Parent terms: is a autosomal recessive disease; is a spermatogenic failure
